# pulmonary venoocclusive disease 2

Organism: Rattus norvegicus
Source: Rat Genome Database disease ontology annotations
Evidence codes: ISO sequence orthology

A pulmonary venoocclusive disease that has material basis in homozygous or compound heterozygous mutation in the EIF2AK4 gene on chromosome 15q15 and that is characterized histologically by widespread fibrous intimal proliferation of septal veins and preseptal venules, and is frequently associated with pulmonary capillary dilatation and proliferation.

Genes annotated directly (1):
- Eif2ak4 (eukaryotic translation initiation factor 2 alpha kinase 4): ISO from OMIM; ISO from ClinVar PMID:12215525

Identifier: DOID:0081269
Synonyms: EIF2AK4-RELATED CONDITION; EIF2AK4-RELATED DISORDERS; Familial Pulmonary Capillary Hemangiomatosis; Pulmonary Venoocclusive Disease 2, Autosomal Recessive; PVOD2
Parent terms: is a autosomal recessive disease; is a capillary hemangioma; is a pulmonary venoocclusive disease; is a Lung Neoplasms
